Signature: Ovarian_Wood03_445genes
Species: Homo sapiens
Database: GeneSigDB
Description: SuppTable 2. Genes with Altered mRNA Abundance in Forskolin-stimulated PCOS Theca Cells Genes with altered mRNA abundance in forskolin-treated PCOS compared to forskolin-treated normal (NL) theca cells are shown. The PCOS-to-normal ratio (PCOS/NL) and corresponding p-value for each gene is indicated.
Tissue: Ovarian
Study organism: Human
Platform: Affymetrix human genome U133 (HG-U133A and HG-133B)
Source paper: PMID 12734205, TableS21

Genes (363):
MRPL13, FGD4, PPM1D, PDGFA, HSPB8, FAM177A1, CITED2, CD58, NPIPA1, TMEM168, CYP17A1, RHPN2, PRCD, MTRF1L, NEDD8, FBXL20, PAPPA, RP11-35N6.1, SLC25A4, CLEC11A, HIGD1A, CHCHD3, TMEFF1, ANAPC1, ADGRA2,
S100A6, HAS2, PSMD7, UST, IMPDH1, NTAN1, PIK3C3, PNMA2, LRIG3, ACSL4, RRP15, ADAM19, WDR91, SYNGR1, NUBPL, ITGA10, DPP4, EEF1E1, CAPN3, HMGCR, TMEM161B, NEFH, KHDRBS3, C1orf198, SUPT16H,
PGAP1, CD200, RPH3AL, LIPG, KDSR, PDZRN3, SFXN1, COL6A3, SLC22A14, CDC42EP3, ALDH1A3, YWHAB, CREB3L1, C3, SGMS1, IL24, EIF2AK1, MGP, NSMAF, CCDC69, SLC31A1, MAGED4B, ECI2, TP53I11, DDX21,
IPO5, H6PD, EDNRA, F10, UCHL3, CTDSPL, RPSA, VCAM1, PCGF6, G6PC2, TGFBR1, KCNT2, PRR5L, ITLN1, CFI, UCHL1, CXADR, SOX17, SLC1A1, PPP4R4, RAPH1, ADORA2B, RSL1D1, ZNF468, CADPS2,
AC026703.1, MAFIP, CHD6, FRMD6, ACKR2, PLXNC1, NPR3, RNF144A, TMEM68, LRRC23, TAF15, CYTH3, SH2D4A, CA9, DHRS3, ADARB1, SLC18B1, STARD3NL, NTRK3, SLC31A2, CFAP36, RASSF2, PLA2G7, HAGH, TSPAN8,
TMEM80, CYSTM1, LEPROTL1, TEK, PDCD4, SLC44A2, DOCK11, C7, PMM2, GATA6, PXMP4, SSTR1, TAT, NFE2L3, SLC26A2, NOX4, PDCD2, TSFM, COL15A1, LONP1, EID2, EXPH5, GLIS3, NDUFV2, HIPK2,
ERICH1, NQO1, MAGEH1, CYB5A, ANXA3, IDI1, B4GALT1, NUDCD2, MRPL4, SERPING1, HSPA9, ZFP36L1, RPS2, IPO4, SPARCL1, LYPLAL1, ZBED10P, MTX2, USP14, TSPAN14, EXOC3, INMT, PSMD14, ERI2, PLLP,
ATP11A, NCOA1, TIGAR, HSD17B6, TRMT5, TFRC, CA2, CPZ, LACTB, KLHL23, MYO10, TNFAIP2, IRAK3, SLC35E3, RAB33B, CREB3, RUNX2, HMGCS1, SLC35A4, MAP3K8, NT5C2, MARCHF5, LUM, GNAI1, LTBP1,
SC5D, BORCS7, EIF3F, FMO2, TMEM37, CD34, LETMD1, ABHD4, ATP6V1C1, LMBR1L, TMEM200A, RAPGEF4, PDGFRL, TXNRD1, NTN4, PUS7, NPPB, DDX6, ANGPTL1, CASP1, WWP2, FDX1, COL6A1, IDH1, POU4F2,
PAX4, MME, MMP14, RRN3, TAF6, ELOA, PRKX, GDF15, FAM168A, PRXL2A, CMTR1, BID, ZNF236, JPT1, C1D, PTPRJ, ID2, CARD8, RDH10, QDPR, STK39, SRSF2, ATP6V1E1, CTPS1, CDKN2C,
UBE2V2, LURAP1L, SNAP29, ITGB8, MEST, HPSE, DKK1, CHST7, LYST, DLAT, AKR1B10, C1orf54, CBR1, SLC3A2, OAT, SBSPON, PPIL4, KATNAL1, JAG2, HEY1, SERPINF1, CCNYL1, PTGDS, EMP1, MIMS1,
DCLK1, ENY2, WDR5, SLC11A2, GSG1, WASHC5, WDR4, LACTB2, CTHRC1, GGH, IL18, PCDH7, EIF2S3, GABBR2, COX16, COX20, MSMO1, WNT5A, AHRR, AFG3L2, CUTC, PDGFC, BCL2L13, DDX5, RMC1,
TXNDC9, FHDC1, RC3H1, NT5E, METTL23, TSHZ1, NMNAT1, RARRES1, NMT2, TRMT6, CLIC3, AS3MT, LIMCH1, KCNE4, RAPGEF6, ARL6IP1, PAICS, NUTF2, TFDP1, PAIP1, MED4, ALDH3A2, PLP1, CNRIP1, CLU,
AP1S3, PLPP3, ADGRG6, RGS10, MB21D2, NDUFAF4, SIPA1L1, ZBTB38, RASL11B, ZNF45, SNRPA1, HK2, BAMBI, DSP, PWWP3B, SWAP70, GTPBP4, TMEM35A, MRPS23, EPOR, ME1, AOX1, EIF5A2, IGFBP3, SRPX2,
JMJD7-PLA2G4B, KLHL5, CD44, FLRT2, NAE1, RFTN2, OSGEPL1, GIT1, SSBP2, SQLE, SMC2, FAT4, GLRX
